Disease: Dentinogenesis Imperfecta, Shields Type 3
Species: Homo sapiens
Database: Rat Genome Database disease ontology annotations
Identifier: DOID:9004572
Synonyms: Brandywine type dentinogenesis imperfecta; Dentinogenesis Imperfecta, Shields Type III; DENTINOGENESIS IMPERFECTA TYPE 3; DGI-III
Parent terms: is a dentinogenesis imperfecta
Evidence codes: EXP inferred from experiment; IAGP association of genotype and phenotype

Genes annotated directly (1):
- DSPP (dentin sialophosphoprotein): EXP from CTD; IAGP from OMIM; IAGP PMID:15690376
